Charcot-Marie-tooth disease axonal type 2II
Homo sapiens, Rat Genome Database disease ontology annotations

A Charcot-Marie-Tooth disease type 2 characterized by a slowly progressive sensorimotor peripheral neuropathy affecting mainly the lower limbs, resulting in distal muscle weakness and atrophy and subsequent walking difficulties, that has material basis in heterozygous mutation in the SLC12A6 gene on chromosome 15q13.

Identifier: DOID:0070838
Synonyms: CHARCOT-MARIE-TOOTH DISEASE, AXONAL, IIA 2II; Charcot-Marie-Tooth neuropathy, type 2II; CMT2II; SLC12A6-related condition
Parent terms: is a Charcot-Marie-Tooth disease type 2; is a autosomal dominant disease
Evidence codes: IAGP association of genotype and phenotype

Genes annotated directly (1):
- SLC12A6 (solute carrier family 12 member 6): IAGP from ClinVar; IAGP from OMIM; IAGP from ClinVar PMID:12368912; 4 more
